Organism: Homo sapiens
Source: miEAA, miRTarBase mature

microRNAs (31):
hsa-miR-548f-3p, hsa-miR-548o-3p, hsa-miR-4446-5p, hsa-miR-7-2-3p, hsa-miR-580-3p, hsa-miR-3123, hsa-miR-642a-5p, hsa-miR-519c-3p, hsa-miR-548av-3p, hsa-miR-5006-3p, hsa-miR-1253, hsa-miR-6892-3p, hsa-miR-4755-5p, hsa-miR-548az-3p, hsa-miR-2276-5p, hsa-miR-375-3p, hsa-miR-3160-5p, hsa-miR-3976, hsa-miR-519b-3p, hsa-miR-3646, hsa-miR-1283, hsa-miR-1323, hsa-miR-519a-3p, hsa-let-7e-5p, hsa-miR-6770-5p,
hsa-miR-7-1-3p, hsa-miR-3925-5p, hsa-miR-548ar-3p, hsa-miR-153-3p, hsa-miR-548a-3p, hsa-miR-548e-3p

microRNA set: SKA2
